Organism: Homo sapiens
Source: Enrichr library Rummagene kinases
Set type: gene sets mined from supplementary tables of open-access papers
Resource: https://rummagene.com/

Genes (236):
OR4F29 APC HOXD12 YBX1 WASHC2C NUTM2E AQP7 SPI1 SFTPA1 HSD17B14 GAR1 SRP19 CKS1B USP17L8 SNRPB LEMD2 RSPH6A AQP7B UQCRQ CCDC47 TM2D2 RDH13 SETD2 RUMY4 RFC1
NAA30 USP17L11 TEFM PLD3 LILRB5 WARS1 LILRA2 SFTPA2 PRPF6 SLC6A17 TAF1A RUMY3 METAP1D INTS10 USP17L6P MASTL RASGEF1A FOXD4L5 DCTN1 WNK1 NLRP2 PROX2 LINC02210-CRHR1 LIN52 POLR1F
MST1L USP17L29 SUPV3L1 OR4F21 TBP CLEC11A LTV1 MRPL23 TGS1 OR13A1 UQCRH FOXN1 MST1 LILRA4 FOXD4L6 LILRA3 UQCRHL CDX2 SLC17A7 INTS13 ADRA2B LILRA6 MRPL43 PPOX H2BC13
NDUFA13 CUL1 REV1 GSPT1 RPL14 ALAS1 NUTM2A COA5 GTF2F1 PRKRA USP17L26 USP17L2 OR4F3 KYNU FOXD4L1 DDX49 VPS26A ALDH16A1 TTC4 ARHGAP33 NUTM2G USP17L15 NECTIN2 PTK2 TIPIN
CCAR1 ADRM1 NCOA4 USP17L3 GDF2 NUTM2F FOXD4L4 MICU1 TMEM72 DGAT1 XRN1 NUTM2D USP17L30 B4GALT2 EXOC2 OR4F16 HMBS RRAGC DLX3 FOXD4L3 KPNA2 BNIP1 KIF14 GSK3A ARID5A
PJVK USP17L5 NAA38 USP17L25 UROS POMP LENG1 PNN TTF1 MRPL10 CNTN1 RBM15 KMT2B CHN1 TMEM147 ST3GAL3 ACLY CD101 KCNQ4 PDE4DIP DPY30 CEBPB TAF1 TADA1 DHDDS
FOXD4 PPP1R37 USP17L13 SNAPC4 MRPL4 ZC3H13 USP17L20 UBE4B MCL1 ARF6 KCNJ4 DEXI USP17L10 USP17L17 AQP7P3 DDX5 GTF2H2 TMEM143 RPRD1B CCDC59 USP17L1 USP17L27 MRPS30 FURIN USP17L28
TRAPPC3 HIF3A THOC5 ZNHIT6 ABHD17A LILRA1 ZBTB11 USP17L7 NUTM2B CRHR1 USP17L12 BRD4 GTF2H2C_2 SUCO USP17L22 TRNAU1AP USP17L19 SAP30BP CTU2 LILRB2 SURF6 PRPF4 RBM10 GTF3A BECN1
HOXD10 EXOSC1 TRPV3 USP17L24 GTF2H2C ZWINT USP17L21 SLC1A5 CHCHD1 USP17L18 LILRB1 RUMY2 EPC2 TAF1L ZW10 WNT3 EWSR1 NLRP7 CUL4B WASHC2A SNAP29 TTI2 RUMY1 SEC16A BAP1
FECH GRWD1 LIN37 COX20 LENG8 TM2D1 USP17L4 RELB HNRNPA3 CUL2 MED31

Gene list: PMC8352964-41467 2021 24841 MOESM5 ESM.xlsx-baseline Sythetic lethals-EGFR Synthetic Lethal 192 EGFR
Study: PMC8352964
